Organism: Homo sapiens
Source: Harmonizome dataset GeneRIF Biological Term Annotations
Set type: biological term
Association: gene-biological term associations from literature-supported statements describing functions of genes
Measurement: association by literature curation

Genes (264):
EXT1, RPL8, MMP9, TNF, VDAC1, HTR3A, NOX4, APOH, BDNF, AGT, ODC1, MGMT, LGALS3, F10, CXCL12, AMACR, CA9, PDIA3, TP53, APOA1, IL7R, CTSL, ANGPTL4, OBSCN, MAP1LC3A,
GJA1, CENPE, PIKFYVE, MYH2, CFP, SFTPD, VDR, TPM1, MED12, RAB3A, TNFSF10, CTLA4, SERPINE1, UPK2, CD4, MIR148A, CTNNB1, PMEL, HYAL4, P2RY2, SLC6A3, GYPB, BRAF, L1CAM, DSPP,
PTGS2, MMP3, NOTCH3, CTNND1, PAPSS2, PPARA, MUC2, SLC33A1, RHCE, PRKCH, NFKB1, ESR1, EDNRB, LY75, EZH2, IL6, FLT3LG, PDGFRB, VEGFA, BMP7, ERG, GJA3, CYP2C19, VIM, AKT1,
ADAM28, KIF7, HBA1, NPM1, HLA-E, BARD1, LGALS1, IHH, MME, LAMC2, NPTX2, PPARG, HSPBP1, NPPB, CFTR, KRAS, STING1, MIF, CCND1, TEN1, KLRK1, LHCGR, PNPLA3, TFF1, PAX8,
KIF11, KIF5B, VASP, ETV5, TNFRSF11B, ENG, RANBP2, MMP2, PTGDS, GDF15, PRKCA, RB1, TLR4, CETP, ABCG2, IDH2, NFKB2, SMARCB1, CAV2, CPB2, MMP14, BCL2, IRF8, NAT2, LIPC,
CAV1, ST14, ANGPT2, ADIPOQ, TBXAS1, STAT6, HMGB1, KIF5A, APOB, PRKCE, SMAD4, CXCR4, CYP11B2, CDH1, PXN, IL33, RARA, EDN3, DMKN, CTC1, TERT, MEN1, GCH1, VHL, MYOD1,
PRKCZ, EBF1, HSD17B10, EGF, IL2RA, GNAS, CXCL13, SERPINB5, HK1, JAK2, DAG1, SCRIB, UGT1A1, AD10, ARHGDIB, FGF23, AR, LYN, NF2, RPA1, TNNI3, HLA-DRB1, TLR9, ITGA2, VASH1,
BAP1, TACR1, MTAP, ID4, NES, MYH1, PAPPA, ACE, CAV3, BCAP31, FANCD2, HLA-DPB1, TPH2, CSF3, EEA1, COMT, MCHR1, CDKN2A, BCL2L1, MXI1, STN1, RUNX1, FTO, S1PR3, SNCA,
TRPC3, KLK14, PON1, POLRMT, DSG3, PHLDB2, SELP, ANGPT1, ERBB2, TAPBP, KPNB1, PLCB3, SNX9, HIF1A, TRA, MLH1, CHAT, EZR, S1PR2, CDH3, TIMP2, IL21, VKORC1, CD274, EIF4E,
NTRK2, EGFR, POT1, MCL1, AVP, IDH1, SEC22A, ILK, IGF1, BRCA1, FOXP3, PDPN, MSH2, RHOC, MIR155, CBFB, HSPA4, CST3, NOS3, MYH9, CHI3L1, BMF, PDCD1, HRAS, RUNX2,
CSF1, MLKL, RUNX3, CEACAM5, KPNA2, RHOA, PLA2G7, FOXO3, CCL26, FGF21, PRKCD, EIF2S1, SOCS3, PRKD1

Set: conventional
